# PSD2-AS1

Organism: Homo sapiens
Source: Enrichr library lncHUB lncRNA Co-Expression
Set type: genes whose expression correlates most with the named gene across public RNA-seq samples
Resource: https://amp.pharm.mssm.edu/lnchub/

Genes (100):
ADGRE2, ARID1B, ARL17A, ARL17B, ARRDC5, ATG16L2, ATP6V0A2, ATP8B4, BAHCC1, BTBD18, C11orf21, C20orf203, CARD8, CCDC200, CCDC62, CDK6, CHST12, CIMAP1A, CNTRL, DNAH1, DNHD1, DYTN, EBLN2, FAM117A, FAM186B,
FLT3, GAB3, GAPT, GCSAML, GOLGA8H, GOLGA8K, GOLGA8N, GOLGA8O, GOLGA8Q, GOLGA8R, GOLGA8T, GPR174, GRIFIN, HNRNPH1, HSH2D, INPP5D, IRGM, ITGA4, KMT2A, KMT2D, LINGO3, LRRC37A, LRRC37A2, LRRC37B, MACROH2A1,
MDM4, MPHOSPH9, NFE2, NKTR, NPIPB5, NPIPB6, NPIPB8, NPIPB9, NUTM2G, OGT, OR2L2, OR2L5, PNISR, RAB37, RGL4, RNF220, RNF24, RSKR, S100PBP, S100Z, SEC31B, SEPTIN6, SLC35G6, SPDYE1, SPDYE16,
SPDYE17, SPDYE2, SPDYE21, SPDYE2B, SPDYE3, SPDYE5, SPDYE6, SPDYE8, SPDYE9, SPN, TAS2R10, TEC, TESPA1, TEX52, TNRC6B, TSPAN32, TSSK4, TTC24, TUT4, TXK, ZNF169, ZNF445, ZNF660, ZNF70, ZNF852
